Phenotype: Reduced hepatic beta-ureidopropionase activity
Species: Homo sapiens
Database: Human Phenotype Ontology gene annotations
Description: Activity of beta-ureidopropionase in the liver below the lower limit of normal.
Identifier: HP:6000082
Synonyms: Liver biopsy: beta-ureidopropionase activity low
Parent terms: is a Abnormal liver enzyme activity or concentration

Genes with this phenotype in their diseases (1):
- UPB1 (beta-ureidopropionase 1): beta-ureidopropionase deficiency (OMIM:613161, 4/4); Beta-ureidopropionase deficiency (ORPHA:65287, frequent)
